SIX4 (SIX homeobox 4)
Homo sapiens, DoRothEA, low-confidence levels D and E

Confidence scale: A (highest, curated) to E (lowest, predicted from motifs or co-expression)

Confidence E, positive mode of regulation (71):
ACSBG1 ANKRD42 ARIH2 ASTN2 ATXN2 BEND7 CDK18 CFAP69 CHDH CHORDC1 CMTM4 DMD EPCIP ERBB4 FAM53C FARP1 FGFR1OP2 GLIS3 GLS GRAMD1A HMBOX1 HP1BP3 HSPA4L HYCC1 JMJD6
KIAA1958 LSMEM1 LZTS3 MAP3K9 MEX3A MKNK2 MSI2 P3H1 P4HA1 PARD6B PCGF2 PGM2L1 PLPP5 RETREG1 RHBDL3 RWDD2A SALL4 SAMD8 SCG5 SFMBT2 SGIP1 SIX1 SLAIN1 SLC13A5 SLC25A37
SLC35F2 SLC44A4 SOS1 SPAG4 SPATS2 SSTR2 STEAP2 TBC1D24 TEX56P TIFA TMEM263 TRAF6 WDR86 WHRN ZBTB5 ZC3H11A ZCCHC2 ZNF121 ZNF217 ZNF385D ZNF609
